Organism: Homo sapiens
Source: Gene Ontology annotations
Aspect: biological process
Evidence codes: IDA direct assay; IEA electronic annotation; ISS sequence or structural similarity

Genes annotated directly (5):
- NOTCH1 (notch receptor 1): involved in, ISS; IEA
- NRG1 (neuregulin 1): involved in, IDA PMID:17336907
- SMAD4 (SMAD family member 4): involved in, ISS; IEA
- SOX17 (SRY-box transcription factor 17): involved in, ISS
- SOX18 (SRY-box transcription factor 18): involved in, ISS

Further genes annotated to more specific terms (1):
- ACVR1 (activin A receptor type 1)

GO term: endocardial cell differentiation
The process in which a relatively unspecialized cell acquires the specialized structural and/or functional features of an endocardial cell. An endocardial cell is a specialized endothelial cell that makes up the endocardium portion of the heart. The endocardium is the innermost layer of tissue of the heart, and lines the heart chambers.
Identifier: GO:0060956
Parent terms: is a cardiac endothelial cell differentiation; part of endocardium development
Child terms with annotated genes: endocardial cell fate commitment (1)
